microRNA set: RP11-412D9.4
Species: Homo sapiens
Database: miEAA, NPInter mature

microRNAs (1):
hsa-miR-760
